Gene set: GOBP_MESENCHYMAL_CELL_MIGRATION
Species: Homo sapiens
Database: MSigDB 2026.2.Hs, GO biological process
Description: mesenchymal cell migration
Exact source: GO:0090497

Members (27):
- BMP4 (bone morphogenetic protein 4)
- BMP7 (bone morphogenetic protein 7)
- CDC42 (cell division cycle 42)
- CORO1C (coronin 1C)
- EDN1 (endothelin 1)
- EDNRA (endothelin receptor type A)
- ERBB4 (erb-b2 receptor tyrosine kinase 4)
- FN1 (fibronectin 1)
- FOLR1 (folate receptor alpha)
- GDNF (glial cell derived neurotrophic factor)
- GFAP (glial fibrillary acidic protein)
- HTR2B (5-hydroxytryptamine receptor 2B)
- NRP1 (neuropilin 1)
- NRP2 (neuropilin 2)
- NRTN (neurturin)
- PHACTR4 (phosphatase and actin regulator 4)
- PHOX2B (paired like homeobox 2B)
- PITX2 (paired like homeodomain 2)
- RADIL (Rap associating with DIL domain)
- SEMA3A (semaphorin 3A)
- SEMA3C (semaphorin 3C)
- SEMA3D (semaphorin 3D)
- SEMA3F (semaphorin 3F)
- SHH (sonic hedgehog signaling molecule)
- SOX10 (SRY-box transcription factor 10)
- SOX8 (SRY-box transcription factor 8)
- TBX1 (T-box transcription factor 1)
